# Mink1

Organism: Mus musculus
Source: miEAA, NPInter mature

microRNAs (16):
- mmu-miR-1193-3p
- mmu-miR-124-3p
- mmu-miR-1953
- mmu-miR-199a-3p
- mmu-miR-199b-3p
- mmu-miR-19a-3p
- mmu-miR-214-3p
- mmu-miR-323-3p
- mmu-miR-370-3p
- mmu-miR-383-5p
- mmu-miR-409-3p
- mmu-miR-450a-2-3p
- mmu-miR-484
- mmu-miR-491-5p
- mmu-miR-677-5p
- mmu-miR-761
